plasmalogen synthase activity
Danio rerio, Gene Ontology annotations

Catalysis of the reaction: 1-O-(1Z-alkenyl)-sn-glycero-3-phosphocholine + an acyl-CoA = 1-O-(1Z-alkenyl)-2-acyl-sn-glycero-3-phosphocholine + CoA.

Identifier: GO:0047159
Parent terms: is a acyltransferase activity, transferring groups other than amino-acyl groups
Aspect: molecular function
Evidence codes: IEA electronic annotation; ISS sequence or structural similarity

Genes annotated directly (2):
- lpcat1 (lysophosphatidylcholine acyltransferase 1): enables, IEA; ISS
- lpcat2 (lysophosphatidylcholine acyltransferase 2): enables, IEA; ISS
